Organism: Homo sapiens
Source: HGNC gene groups

Members (14):
ANKIB1, ARIH1, ARIH2, CUL9, PRKN, RBCK1, RNF14, RNF144A, RNF144B, RNF19A, RNF19B, RNF216, RNF217, RNF31

Gene group: RBR E3 ubiquitin ligases
References: PMID:24469331.
Identifier: HGNC group 1391
